# ribosome disassembly

Organism: Bos taurus
Source: Gene Ontology annotations
Aspect: biological process
Evidence codes: IBA biological aspect of ancestor; IDA direct assay; IEA electronic annotation; ISS sequence or structural similarity

The disaggregation of a ribosome into its constituent components; includes the dissociation of ribosomal subunits.

Genes annotated directly (3):
- GFM2 (GTP dependent ribosome recycling factor mitochondrial 2): involved in, IEA; ISS; IBA
- MRRF (mitochondrial ribosome recycling factor): involved in, IBA; IEA; ISS
- MTIF2 (mitochondrial translational initiation factor 2): involved in, IDA PMID:12095986

Genes annotated directly: involved in, IEA; ISS (4):
- DDRGK1 (DDRGK domain containing 1)
- HBS1L (HBS1 like translational GTPase)
- RNF10 (ring finger protein 10)
- UFL1 (UFM1 specific ligase 1)

Genes annotated directly: involved in, IEA (5):
- ASCC2 (activating signal cointegrator 1 complex subunit 2)
- CDK5RAP3 (CDK5 regulatory subunit associated protein 3)
- EIF2D (eukaryotic translation initiation factor 2D)
- TRIP4 (thyroid hormone receptor interactor 4)
- UFSP2 (UFM1 specific peptidase 2)

Genes annotated directly: involved in, ISS (4):
- PELO (pelota mRNA surveillance and ribosome rescue factor)
- MCTS1 (MCTS1 re-initiation and release factor)
- ASCC3 (activating signal cointegrator 1 complex subunit 3)
- MTIF3 (mitochondrial translational initiation factor 3)

Further genes annotated to more specific terms (18):
ANKZF1, ELAC1, KLHDC10, LTN1, MRPL58, MTRFR, NEMF, PTRH1, RACK1, RNF14, RNF25, SAYSD1, SKIC3, SKIC8, TCF25, TRNT1, USP10, ZNF598

Identifier: GO:0032790
Parent terms: is a organelle disassembly
Child terms with annotated genes: rescue of stalled cytosolic ribosome (27)
